microRNA set: AMD1
Species: Homo sapiens
Database: miEAA, NPInter mature

microRNAs (98):
- hsa-miR-4265
- hsa-miR-3157-5p
- hsa-miR-491-3p
- hsa-miR-326
- hsa-miR-548p
- hsa-miR-518c-3p
- hsa-miR-362-3p
- hsa-miR-642a-5p
- hsa-miR-27a-3p
- hsa-miR-3145-3p
- hsa-miR-455-3p
- hsa-miR-376a-5p
- hsa-miR-890
- hsa-miR-628-3p
- hsa-miR-154-3p
- hsa-miR-571
- hsa-miR-1303
- hsa-miR-3163
- hsa-miR-4318
- hsa-miR-222-3p
- hsa-miR-323a-3p
- hsa-miR-217-5p
- hsa-miR-1224-3p
- hsa-miR-641
- hsa-miR-92a-2-5p
- hsa-miR-647
- hsa-miR-32-3p
- hsa-miR-4296
- hsa-miR-1276
- hsa-miR-1255b-5p
- hsa-miR-7-2-3p
- hsa-miR-216a-3p
- hsa-miR-200a-3p
- hsa-miR-21-3p
- hsa-miR-15b-3p
- hsa-miR-611
- hsa-miR-4307
- hsa-miR-539-5p
- hsa-miR-3123
- hsa-miR-487a-3p
- hsa-miR-4312
- hsa-miR-432-3p
- hsa-miR-625-3p
- hsa-miR-221-3p
- hsa-miR-620
- hsa-miR-141-3p
- hsa-miR-224-3p
- hsa-miR-125b-2-3p
- hsa-miR-877-3p
- hsa-miR-373-3p
- hsa-miR-575
- hsa-miR-1305
- hsa-miR-4271
- hsa-miR-4282
- hsa-miR-561-3p
- hsa-miR-488-3p
- hsa-miR-3131
- hsa-miR-3125
- hsa-miR-4322
- hsa-miR-183-3p
- hsa-miR-186-3p
- hsa-miR-1323
- hsa-miR-1197
- hsa-miR-3149
- hsa-miR-324-3p
- hsa-miR-219a-1-3p
- hsa-miR-29a-3p
- hsa-miR-1915-3p
- hsa-miR-297
- hsa-miR-145-3p
- hsa-miR-1270
- hsa-miR-605-5p
- hsa-miR-593-3p
- hsa-miR-4261
- hsa-miR-202-3p
- hsa-miR-548o-3p
- hsa-miR-3150a-3p
- hsa-miR-219a-2-3p
- hsa-miR-892a
- hsa-miR-335-3p
- hsa-miR-128-3p
- hsa-miR-513b-5p
- hsa-miR-330-3p
- hsa-miR-2110
- hsa-miR-4325
- hsa-miR-4311
- hsa-miR-1255a
- hsa-miR-3151-5p
- hsa-miR-3681-3p
- hsa-miR-770-5p
- hsa-miR-567
- hsa-miR-27b-3p
- hsa-miR-551b-3p
- hsa-miR-1243
- hsa-miR-616-3p
- hsa-miR-382-3p
- hsa-miR-181a-3p
- hsa-miR-548m
